Set: GOBP_NEGATIVE_REGULATION_OF_RELAXATION_OF_MUSCLE
Species: Homo sapiens
Database: MSigDB 2026.2.Hs, GO biological process
Description: negative regulation of relaxation of muscle
Exact source: GO:1901078

Members (8):
ACTN3, CARTPT, DCANP1, GRK2, NEUROG1, PDE4B, PDE4D, TIFAB
